microRNA set: Severe acute respiratory syndrome virus infection
Species: Homo sapiens
Database: miEAA, MNDR precursor

microRNAs (3):
hsa-mir-17, hsa-mir-214, hsa-mir-574
